# positive regulation of developmental growth

Organism: Arabidopsis thaliana
Source: Gene Ontology annotations
Aspect: biological process
Evidence codes: IMP mutant phenotype

Any process that activates, maintains or increases the rate of developmental growth.

Genes annotated directly (2):
- AT3G49720 (uncharacterized protein): involved in, IMP PMID:27208234
- CGR3 (uncharacterized protein): involved in, IMP PMID:27208234

Further genes annotated to more specific terms (14):
- ARGOS (auxin-regulated gene involved in organ size)
- ARL (ARGOS-like protein)
- AT1G79620 (Leucine-rich repeat protein kinase family protein)
- AT2G41225 (uncharacterized protein)
- AT4G20350 (oxidoreductase)
- AT5G08520 (Duplicated homeodomain-like superfamily protein)
- CYP78A5 (cytochrome P450, family 78, subfamily A, polypeptide 5)
- GRP5 (glycine-rich protein 5)
- LUG (transcriptional corepressor LEUNIG)
- NRAMP2 (NRAMP metal ion transporter 2)
- ORS1 (ORGAN SIZE-like protein)
- SAL1 (SAL1 phosphatase-like protein)
- SAP (Transducin/WD40 repeat-like superfamily protein)
- SPI (BEACH-DOMAIN HOMOLOG A1)

Identifier: GO:0048639
Synonyms: up regulation of developmental growth; up-regulation of developmental growth; upregulation of developmental growth
Parent terms: is a positive regulation of growth; is a regulation of developmental growth; is a positive regulation of developmental process
Regulates: positively regulates developmental growth
Child terms with annotated genes: positive regulation of organ growth (7); positive regulation of unidimensional cell growth (6); positive regulation of root hair elongation (1); positive regulation of developmental vegetative growth (2)
